Organism: Homo sapiens
Source: Harmonizome dataset HMDB Metabolites of Enzymes
Set type: metabolite
Association: protein-metabolite associations by manual literature curation
Measurement: association by literature curation

Genes (34):
APOA1, APOA4, APOA5, APOB, APOC3, APOE, CD36, CEL, CES1, CETP, CPT1A, CPT1B, CPT2, DGAT1, DGAT2, LIPA, LIPC, LIPE, LIPF, LIPG, LPL, MGLL, MOGAT1, MOGAT2, MOGAT3,
MTTP, P4HB, PLB1, PNLIP, PNLIPRP1, PNLIPRP2, PNPLA3, PNPLA4, SLC27A1

Gene list: TG(22:2(13Z,16Z)/20:4(8Z,11Z,14Z,17Z)/18:4(6Z,9Z,12Z,15Z))
Link: http://www.hmdb.ca/metabolites/HMDB54595
